Organism: Homo sapiens
Source: miEAA, miRPathDB GO Biological process mature

microRNAs (24):
- hsa-miR-668-3p
- hsa-miR-106a-5p
- hsa-miR-146b-5p
- hsa-miR-130a-3p
- hsa-miR-126-3p
- hsa-miR-26a-5p
- hsa-miR-200a-3p
- hsa-miR-34a-5p
- hsa-miR-143-3p
- hsa-miR-138-5p
- hsa-miR-1471
- hsa-miR-451a
- hsa-miR-33a-5p
- hsa-miR-153-3p
- hsa-miR-146a-5p
- hsa-miR-21-5p
- hsa-miR-206
- hsa-miR-29a-3p
- hsa-miR-155-5p
- hsa-miR-22-3p
- hsa-miR-125a-5p
- hsa-miR-33b-5p
- hsa-miR-223-3p
- hsa-miR-23a-3p

microRNA set: response to molecule of bacterial origin
